Gene set: tRNA surveillance
Species: Homo sapiens
Database: Harmonizome dataset GO Biological Process Annotations 2025
Link: http://amigo.geneontology.org/amigo/term/GO:0106354
Set type: biological process
Association: gene-biological process associations from curated gene annotations
Measurement: association by literature curation

Genes (8):
EXOSC9, ZCCHC7, EXOSC3, EXOSC2, TRNT1, EXOSC8, EXOSC7, EXOSC10
